Benign Familial Chorea
Homo sapiens, Rat Genome Database disease ontology annotations

Identifier: DOID:9003905
Parent terms: is a choreatic disease
Evidence codes: IAGP association of genotype and phenotype

Genes annotated directly (1):
- NKX2-1 (NK2 homeobox 1): IAGP PMID:11971878; IAGP PMID:18788921; IAGP PMID:22825795
